Organism: Homo sapiens
Source: Harmonizome dataset Pathway Commons Protein-Protein Interactions
Set type: interacting protein
Association: protein-protein associations from low-throughput or high-throughput protein-protein interaction data
Measurement: association by data aggregation

Genes (1081):
PELP1, UBB, RPL7, ZNF281, RBM22, PSMD2, BLM, GATAD2B, PML, NET1, MYH9, DDX52, XPO6, BCL7C, ABCB7, POLE, RPS4X, ATG2B, SRSF1, EIF3H, PSMD3, RBBP5, MAPK14, ZNF638, KPNA1,
LARP1, PSMA3, NDUFS2, ARCN1, NR2C2, COPB1, RCOR1, DDX1, SEPTIN9, FECH, NR2F6, CCT5, BRD8, NAT10, NDUFS3, SQOR, DICER1, PARVA, DHX30, SLC25A42, DNAJB11, HDAC7, GEMIN6, ATP5F1C, CHD1L,
HIP1R, BAG2, EIF2S2, SCYL2, EIF4E, FBXW8, RNGTT, METTL13, PAK4, IGF2BP3, ETV6, RBM45, RAD21, HNRNPA1, SPRYD3, ARL1, SKP1, MOGS, CAPZA1, BUB3, PPP2R3A, STAG1, TFIP11, PABPC1, ATP5MF,
DDX19A, ZNF24, MED4, EEF1A1P5, DNAJA2, SRP68, PBRM1, MYO1B, YWHAE, MIDEAS, RPS16, SMARCE1, MAP7D1, UBTF, BCAS2, PARP1, SNRPG, LUZP2, EHD1, DDX23, SNRPF, SRSF2, MAX, SYNE2, DDX21,
ZNF326, AP2M1, FMR1, IPO5, NUP54, NCAPD2, EIF4G3, SMAD4, SAFB, LACTB, RPL6, SPOP, TIAL1, RPL15, OLA1, MAIP1, STAU1, ERCC3, EFTUD2, BCR, CCT6A, FYTTD1, EXOC7, GNB2, BRIX1,
UTP14A, RPL37A, DSP, TUBA4A, YWHAB, ATRX, SEPTIN7, MTA2, NUP37, SMAD3, HSD17B12, SLX4, SLC25A13, PLEC, SRPK2, RPS12, NBN, RIOK1, TFRC, AHCYL2, MRPS34, DDX18, ZFR, KIF4A, NEK7,
VRK1, LRWD1, MTDH, BZW1, KIF27, SENP2, LMNA, EIF2S1, CPSF3, GATAD2A, RAN, RPL13, NOP58, TTK, AFG2B, ETF1, PRPF40A, OSBPL9, BUB1, TAOK1, CDK2, DCTN1, PKN2, MRPS22, MCM7,
U2AF1, SEC16A, SMAD2, HDAC4, SNUPN, LYAR, CDK9, PLEKHA7, MRE11, YWHAZ, PHIP, H3-3A, DDX3X, RPL11, NDUFA8, RPS23, NUMA1, PPT1, HUWE1, CALU, TPR, PSMC3, EP400, ASPRV1, KIF11,
VIM, DCTN2, MAP2K7, DDX27, NUTF2, FHOD1, CDK12, DHX15, IKZF1, HNRNPC, ACTR3, HSPA8, BAZ1A, USP4, HP, RBM12B-AS1, UCHL3, CDK3, UBL4A, PSMD12, HNRNPA3, SMARCB1, RPL17, SMCHD1, GCDH,
NDUFA5, PRP4K, RBBP4, HSPD1, ADNP, SRSF5, YBX2, DNAJC13, AQR, HSP90AA1, RPL31, CENPF, BRI3BP, NCAPH, CALM1, ACIN1, UBE2N, GANAB, MKI67, RPL8, OTUD1, PPP2R1B, EXOC4, VAPB, PSMA4,
GTF3C3, RPL19, KPNA5, UBR5, SEC61A1, HDLBP, TRIP12, HSPB1, ZYX, SPTBN1, EHD4, PSMD11, WDR77, SIRT7, GTF3C4, CKAP5, SMARCC2, GNL2, PLRG1, SLC25A3, RCN1, SSR4, CGGBP1, JUP, SF3B4,
NCOR1, RPS20, CCN1, VAPA, SF3B1, ATP2A2, RPS3A, RAD50, XIAP, FABP5, TOP2A, YWHAQ, MMS19, DNAH2, IPO9, ATAD3A, UTP3, RPLP0, WDR74, LMNB1, NCBP1, TRUB1, DRG1, TUBGCP2, KPNB1,
ALKBH7, ILK, XRCC6, LRRC40, SRP54, PUF60, RPS18, DEK, PDCD6IP, CHEK1, CAD, THOC2, DDX41, NUP50, LONP1, NEK9, KIF2C, MYH14, RPS19, SLC25A11, WIZ, SARS1, MDM2, IPO8, HELLS,
ERCC4, WDR18, RANBP2, PAK1, PTGES2, PLK1, NCAPD3, PSMC6, WAPL, PELO, TTC27, ARF5, THRAP3, RRP12, SF3B3, XPO1, RCOR2, ANP32B, HLTF, MEA1, PRPF8, TOP2B, POLR1B, TRIM28, HDAC2,
TCOF1, WDR33, MBD3, ERLIN2, RANBP9, WRNIP1, GTSE1, AKAP8, DMAP1, DHX9, RUVBL1, H3-4, POP1, AP3B1, TRAP1, NUP93, SF3B2, RPL7A, RACGAP1, GIGYF2, PSMB4, EIF4G1, SEC31B, GNA14, NCOR2,
AHNAK, DNAJA1, DNTTIP2, CAND1, IPO7, SERPINA1, GTF2I, RPN1, DOCK1, AGO2, ANAPC1, N4BP3, SRSF11, PRPF19, DNM2, DIDO1, SRSF6, RSL1D1, CPSF7, SNRPD3, SRSF4, CNOT1, CPNE3, RPS25, ORC2,
MCCC2, ANP32A, CAPG, PABPN1, KPNA3, SHOC2, KIFC1, NOLC1, IPO13, OBI1, COPS5, CCT2, EIF4B, ATAD2, HJURP, BAZ1B, U2AF2, SQSTM1, PPP6C, RBM28, PHGDH, HDAC11, KLHL7, XAB2, TBL1XR1,
CLTC, KIFBP, CCT3, COPA, HDAC8, SMARCA2, CCNT1, TP53, RBM8A, CS, TOP1, GOLGA2, TP53BP1, TBL2, PSMB3, VASP, EEFSEC, MYO1A, H1-10, GNL3, THOC1, XPO7, NONO, GCN1, YY1,
PSMD13, CHTF18, PES1, CDK1, NDC80, HNRNPU, SNRPE, CDC40, NXF1, RBM14, GULP1, USP48, APBA2, TAF9, CTNNA1, NDUFA10, RBBP6, TGM3, SEC23B, YWHAH, SUPT16H, DDX42, SNRPB2, FIP1L1, GCFC2,
HERC2, PPP6R1, INTS12, EPHB2, TSG101, G3BP1, SRP19, SNRPB, SLX4IP, ESR1, FUBP1, PARP4, PPP6R3, OAT, LUC7L2, COPG1, MSH6, SUCLG1, NELFB, GPT2, SSX2IP, PLOD3, PRKDC, HDAC1, COPG2,
NAP1L4, CHD4, HNRNPK, TRIP13, RPS9, GEMIN5, WDR5, TOX4, EXOC2, NUP62, ENAH, CHD3, PSMD4, MYL6, RUNX1, SON, EXOC5, RANGAP1, NUP85, MSH2, GNB4, GSPT1, MYO9B, CSTF3, PSMA2,
MYO15B, GSDME, EEF1A2, MAGED1, NDUFS1, ALDH18A1, AP1B1, POLR1A, DKC1, KRT4, TUBB3, MLF2, HNRNPM, KIAA0930, PSMA5, PSMC1, CPSF2, SRRM1, UPF3B, PSMA7, EIF3G, HEATR1, DIMT1, MATR3, SRSF7,
RFC2, PHAX, ATP2A3, GCKR, MYO5C, PCF11, TCP1, RNH1, ACOT8, NOP56, ARSB, SMN2, FERMT1, MYO5A, RING1, NUP155, RCN2, RPS6, CCT7, RBM4, MAP2K3, CDC37, APC, RB1, POLR2B,
ERCC1, YWHAG, CAPZB, BCLAF1, ARID1A, IDH3A, PICALM, EWSR1, MRTO4, EIF4G2, LRRC59, CUL1, BUB1B, RAD18, BRCA1, EIF4A1, POLD1, ACTR2, TNPO1, H3C15, TAF12, HADHB, GEMIN7, SMARCD1, USP7,
EXOSC6, BABAM1, MYCBP2, AIFM1, PDLIM7, FTSJ3, OSBPL10, NUP214, MYBBP1A, GTF3C2, ETFA, EPPK1, FLG, ATP1A1, SMARCAD1, TUBB1, INTS1, PAXBP1, TCEAL4, ALDH1B1, ORC3, DNAJA3, MAP2K2, RPL24, LRPPRC,
EIF5B, MAGOH, WDR36, PSME4, FBXW7, RPS15A, TF, LRRK2, VPS33B, GLYR1, RAF1, UBE2O, XPO5, MYO6, EXOSC10, HNRNPF, ACTC1, DNAJB2, UBAP2L, PSMD1, SMARCA5, SETX, EEF1B2, IGF2BP1, NCAPG,
YBX1, SYMPK, TTF2, SUN2, UTP6, EBNA1BP2, RPL36AL, HSP90AB1, HNRNPA1L2, EIF3C, YTHDF2, H2BC13, ZNF121, EEF1A1, MLH1, API5, PSMD6, UBE3C, SMC3, NOP2, ATM, SRSF9, RBBP7, UBC, MAD1L1,
ECI2, NFX1, PARVB, PSMC2, ARAP1, NXF2B, IGHA1, HNRNPD, USP20, S100A8, ATR, SNRNP40, KIF21A, CDC5L, DDX19B, DDX20, PKP3, RPS2, PWP1, COPS6, ZRANB2, PRKCI, RPS6KA4, MARS1, NUP133,
TUBB, PFKM, CDKN2AIP, NUP88, PPP1CA, RPL10A, CCT8, GNB1, XRN1, UBE2Q1, MDN1, YTHDC2, RIF1, DDX46, SMC2, HTATSF1, FUS, RPL13A, RPL5, HDAC6, RUVBL2, PURA, HASPIN, SLIT2, PSMC5,
RPS24, CALML5, F7, SMARCA4, CSTF2, MORF4L2, HHIP, HSPA9, POLR2E, ABCF1, DYNC1LI2, ILF2, ALB, ASS1, RPL3, XPOT, KPNA6, SNRNP200, UCHL5, TUBA1C, PSIP1, RPL12, ATP9A, POLR2A, NUCLEOLIN,
SMARCC1, CEPT1, PRKAG1, ATP6AP2, RPS27, TAF1, MYO9A, PTBP1, SPTLC1, SMC4, ANXA7, HNRNPR, EPS8L2, MORF4L1, NEURL4, IGLC1, SHROOM3, PNN, AHCYL1, NR2F2, SIPA1L1, GEMIN4, IQGAP3, RNPS1, E2F1,
PSMC4, NCBP2, RPN2, GCK, SLBP, RBM39, CPSF1, MAGED2, ALYREF, PRPF6, NSF, HSPA1B, SRPK1, MAPKAP1, RBM10, SEH1L, NIBAN2, PDCD11, CDC23, CLP1, LUC7L3, CHD7, IDH3B, LDLRAP1, PSMA1,
CPT1A, EIF4ENIF1, POLR1C, SUGT1, HSPA12A, TUBB4B, CTNNB1, UPF1, SPTAN1, PSMB1, EIF3E, EIF2S3, AURKA, FBXO45, ARFGEF2, USP39, C1QBP, IGKV1-5, POLDIP3, PPP2R1A, RTCB, TIMM44, DBN1, NACC1, SLC25A12,
UBE2M, DPM1, LRRC47, CHERP, CEBPZ, EIF3L, UNC45A, DSC1, POGZ, HNRNPA2B1, KEAP1, FLNB, HNRNPL, AKAP8L, HNRNPAB, DHX8, CHD8, KDM1A, SART1, XRN2, UPF2, IQGAP1, HACL2, PPAN, H3-5,
RBM34, HSPA5, KCTD6, HNRNPUL1, RPS3, HNRNPA0, ABCF3, CDSN, PCBP2, ELP1, ARF4, TLN1, ARHGEF2, MVP, MYH11, ATP5F1B, NUF2, RBMX, CSE1L, SLC25A5, PSMB5, CPSF4, RPSA, CAPRIN1, ANLN,
PFKP, CLPB, NUP107, IRS4, RPL18, USP9X, SF3A3, YLPM1, COPB2, PRKCSH, CDC16, NIPBL, PIK3R4, PCBP1, RAD17, IGF2BP2, RPP30, RPL23A, HSPH1, H4C6, IK, DDX5, MYO1C, ILF3, HSP90B1,
PAXIP1, RGPD6, CCNB1, FARSA, INTS3, TUBG1, SFPQ, NEK6, MKLN1, CUL3, NSUN5, DPY30, RPL36, FBL, TUBA3E, ZNF770, HNRNPH1, SYTL4, MRPS9, SMC1A, HACD3, RPS14, CCT4, DYNC1H1, SERPINB4,
CSK, MSH3, P4HA1, TUBGCP3, FANCI, IVNS1ABP, UBA5, SUMO2, TCEAL2, MAPK1, U2SURP, HIRA, IDH3G, ACTN1, EIF4A3, RAE1, AGPS, RPS26, TUFM, RNF2, RFC5, ACADM, SNRNP70, AURKB, HBS1L,
AFG2A, SYNCRIP, EPB41L5, PTPN14, ETV5, DDX54, KPNA4, HDAC3, BDH1, KHDRBS1, RPL22, RFC3, TMPO, APBB1IP, INTS13, RBM15, EXOC1, DDX50, NFIC, EIF3I, MLKL, G3BP2, TCEAL1, RALY, DDX39A,
IQGAP2, LIMS1, GTPBP4, MAPK3, DHX38, SRSF3, XRCC5, HDAC9, CCNB2, ARHGEF1, RANBP1, RPS13, KPNA2, PGAM5, SRP72, SAFB2, MYC, SERPINB5, RPL36A, DOCK2, USP11, IGHM, DCAF1, HDAC10, BTAF1,
DFFA, NPM1, DDX39B, RFC4, DNAJB6, FASN, UTP4, ZMYM2, ACTL6A, EEF1G, ATG7, CDC27, IPO4, HIGD1A, KTI12, RPL27A, POM121, SNRPD2, RPL18A, BZW2, OXSR1, UBR2, KMT2D, ATAD3B, SUMO1,
FEN1, UTP18, GSN, DIAPH3, PNPT1, COPS3, EXOC3, DEPDC7, RPL10, YBX3, RPS8, AASS, CDC73, IRAK1, DIAPH1, GTF3C1, PUM2, CALML3, NUP98, ELAVL1, DPF2, RBM17, DNM1L, TRMT1L, SLC25A1,
AMOT, HDAC5, H3C2, RPL4, DECR1, SF3A1, RPL14, TRRAP, SND1, PSMD7, ACTB, RPS27L, CTTN, FLNA, MPHOSPH9, LARP4, GEMIN2, RPS6KB2, NUDC, TARDBP, SNRPD1, NELFCD, TWF1, ACTR1A, SUPV3L1,
FANCD2, CBX3, SNW1, ROCK2, SRRM2, DDX17

Gene set: NUP153
nucleoporin 153kDa. Nuclear pore complexes regulate the transport of macromolecules between the nucleus and cytoplasm. They are composed of at least 100 different polypeptide subunits, many of which belong to the nucleoporin family. Nucleoporins are glycoproteins found in nuclear pores and contain characteristic pentapeptide XFXFG repeats as well as O-linked N-acetylglucosamine residues oriented towards the cytoplasm. The protein encoded by this gene has three distinct domains: a N-terminal region containing a pore targeting and an RNA-binding domain domain, a central region containing multiple zinc finger motifs, and a C-terminal region containing multiple XFXFG repeats. Alternative splicing results in multiple transcript variants of this gene. [provided by RefSeq, May 2013] (NCBI Entrez Gene Database, 9972)
Link: http://www.ncbi.nlm.nih.gov/gene/9972
